glutathione synthase activity
Candidozyma auris, Gene Ontology annotations

Catalysis of the reaction: L-gamma-glutamyl-L-cysteine + ATP + glycine = ADP + glutathione + 2 H+ + phosphate.

Identifier: GO:0004363
Parent terms: is a acid-amino acid ligase activity; is a non-ribosomal peptide synthetase activity
Aspect: molecular function
Evidence codes: IEA electronic annotation

Genes annotated directly (1):
- CJI97_005081: enables, IEA
